metanephric cortical collecting duct development
Canis lupus familiaris, Gene Ontology annotations

The process whose specific outcome is the progression of the metanephric cortical collecting duct over time, from its formation to the mature structure. The metanephric cortical collecting duct is the portion of the metanephric collecting duct that resides in the renal cortex.

Identifier: GO:0072219
Parent terms: is a cortical collecting duct development
Aspect: biological process
Evidence codes: IEA electronic annotation

Genes annotated directly (1):
- PKD2 (polycystin 2, transient receptor potential cation channel): involved in, IEA
